Organism: Saccharomyces cerevisiae
Source: YeastEnrichr library GO Biological Process 2018
Set type: genes annotated to a Gene Ontology biological process

Genes (9):
- CBF5 (pseudouridine synthase CBF5)
- DEG1 (pseudouridine synthase DEG1)
- IME4 (mRNA (N6-adenosine)-methyltransferase)
- MUM2 (Mum2p)
- PUS1 (pseudouridine synthase PUS1)
- PUS2 (pseudouridine synthase PUS2)
- PUS4 (pseudouridine synthase PUS4)
- PUS7 (pseudouridine synthase PUS7)
- SLZ1 (Slz1p)

Gene set: mRNA modification (GO:0016556)
